PMC4889920-supp Gkw096 nar-03505-x-2015-File018.xlsx-Target Genes Per GO class-ZNF57 ZNF57
Homo sapiens, Enrichr library Rummagene transcription factors

Study: PMC4889920
Set type: gene sets mined from supplementary tables of open-access papers
Resource: https://rummagene.com/

Genes (401):
ACTL6A, ADNP2, ADRM1, ANP32A, ANP32CP, APEX1, ARID3B, ARID4A, ARID4B, ARID5A, ARNT, ASF1A, ASF1B, ASH2L, ATAD2, ATF2, ATF3, ATF4, ATF6B, ATF7, ATF7IP, ATXN3, BAZ1B, BBX, BMAL1,
BRD8, BRMS1L, CAMTA1, CAND1, CASP8AP2, CAVIN1, CBX8, CCNK, CCNL2, CCNT1, CEBPG, CENPU, CGGBP1, CHAF1A, CHD6, CHD8, CITED4, CLOCK, CNBP, CNOT1, CNOT3, CNOT6, CREB3L2, CREB3L3, CREB3L4,
CREM, CRY2, CTNND1, DAXX, DBP, DDIT3, DEDD2, DENND4A, DIDO1, DMRTA1, DPF1, DPF3, E2F1, E2F3, E2F7, E2F8, EDF1, EFCAB6, ELK1, ELL3, ELOC, ELP4, EPAS1, EPC1, ERCC2,
ERCC8, ESR2, ETV4, EZH2, FOXC2, FOXK2, FOXN2, FRYL, GATA2, GATAD2A, GATAD2B, GTF2A1, GTF2E1, GTF3C1, GTF3C5, HABP4, HBP1, HDAC1, HDAC11, HDAC4, HDAC6, HES1, HES6, HIF1A, HINFP,
HIP1, HLTF, HLX, HMG20B, HNRNPUL1, HOMEZ, HOXA1, HOXA4, HOXA5, HOXB13, HOXB7, HOXC12, HOXC13, HOXC4, HOXC9, HSF2, ILF2, ILF3, ING3, INSM2, IRF1, IRF2, JUN, JUNB, JUND,
KDM2A, KDM3A, KDM4A, KDM4B, KDM4D, KDM4E, KDM4F, KHSRP, KLF10, KLF11, KLF13, KLF5, KLF6, KLF7, KMT5A, KMT5C, L3MBTL2, LMO4, MAF1, MAFA, MAML1, MCM2, MCM3, MCM5, MCM6,
MCM7, MCM8, MECP2, MED19, MED21, MED24, MED29, MED30, MED7, MEF2D, MIER1, MLLT1, MLX, MLXIP, MNX1, MORF4L1, MORF4L2, MRTFA, MSL3, MSX1, MTERF2, MTF1, MXD1, MXD3, MXD4,
MZF1, NCOA4, NFE2L1, NFKB2, NFKBIB, NFKBIZ, NFYA, NFYB, NFYC, NKX3-1, NPAT, NR1D2, NR2C2, NR2F1, NR2F2, NR3C2, NR4A2, NR4A3, NSD2, ONECUT2, PAF1, PAX6, PBX1, PBX4, PDCD6,
PER1, PER2, PHB2, PHF12, PHF5A, PHF6, PHTF2, PLAG1, PNN, PNRC1, PNRC2, POLR1A, POLR1D, POLR1E, POLR1H, POLR2I, POLR2K, POLR3F, POLR3H, POLR3K, POLRMT, PPARD, PPP1R10, PQBP1, PRDM10,
PRDM2, PRMT5, PTMA, PTOV1, RARA, RBBP4, RBBP7, RBM14, RBM14-RBM4, RBM39, RBM4, RCOR1, RERE, RFX1, RFX2, RFX5, RLIM, RNF4, RRAGC, RSF1, RUNX1, RUVBL1, RUVBL2, SAP130, SAP30BP,
SAP30L, SARNP, SCAI, SERTAD1, SERTAD3, SF1, SFPQ, SIN3A, SIX5, SLC30A9, SMAD2, SMAD3, SMAD6, SMARCA2, SMARCA5, SNAI2, SNAI3, SND1, SOX4, SOX9, SP1, SP2, SP4, SREBF2, SRF,
SSBP3, SSX1, SSX2, SSX2B, SSX3, SSX4, SSX4B, SSX5, SSX6P, SSX7, SSX8P, SSX9P, STAT1, STAT2, STAT3, SUPT7L, SUV39H1, TADA2B, TAF1, TAF1D, TAF1L, TAF5L, TAF6L, TBL1X, TBL1Y,
TBP, TBPL1, TBX2, TBX3, TCEANC, TCERG1, TCF19, TEF, TFB1M, TFB2M, TFCP2, TFDP2, TFE3, TGFB1I1, THAP1, TLE3, TLE4, TP53BP1, TRAF7, TSPYL2, TTF2, TTLL5, TXNIP, UBP1, UHRF1,
XAB2, XBP1, YBX1, YY1, ZBTB11, ZBTB20, ZBTB22, ZBTB26, ZBTB3, ZBTB37, ZBTB40, ZBTB48, ZBTB5, ZBTB7B, ZBTB9, ZKSCAN5, ZMYM2, ZNF107, ZNF117, ZNF124, ZNF136, ZNF143, ZNF174, ZNF182, ZNF189,
ZNF208, ZNF213, ZNF235, ZNF250, ZNF263, ZNF267, ZNF277, ZNF324, ZNF324B, ZNF326, ZNF367, ZNF397, ZNF418, ZNF431, ZNF436, ZNF444, ZNF446, ZNF449, ZNF473, ZNF490, ZNF503, ZNF512, ZNF513, ZNF526, ZNF574,
ZNF595, ZNF597, ZNF644, ZNF670, ZNF672, ZNF687, ZNF689, ZNF708, ZNF716, ZNF718, ZNF726, ZNF728, ZNF729, ZNF732, ZNF76, ZNF771, ZNF775, ZNF791, ZNF8, ZNF878, ZNF880, ZNF90, ZNF91, ZNF99, ZSCAN2,
ZSCAN20
